Organism: Homo sapiens
Source: Harmonizome dataset WikiPathways Pathways 2024
Set type: pathway
Association: protein-pathway associations from curated pathways
Measurement: association by literature curation

Genes (45):
ENO2, PGAM1, LDHA, PFKM, ALDOC, PKLR, HK3, PFKP, PC, SLC2A2, GAPDH, DLAT, LDHAL6B, DLD, FBP1, ALDOA, HK1, PGAM2, ENO1, TPI1, ENO3, G6PC1, GOT2, SLC2A3, ALDOB,
SLC2A1, LDHB, SLC2A4, PGK1, GOT1, GCK, MDH2, LDHC, FBP2, PCK1, PKM, SLC2A5, PDHA1, PGK2, MPC2, HK2, MPC1, GPI, MDH1, PFKL

Gene set: Glycolysis and gluconeogenesis
Link: https://www.wikipathways.org/pathways/WP534.html
